microRNA set: GO0050431 transforming growth factor beta binding
Species: Mus musculus
Database: miEAA, miRWalk GO mature

microRNAs (18):
- mmu-miR-20a-5p
- mmu-miR-503-5p
- mmu-miR-106b-5p
- mmu-miR-425-5p
- mmu-miR-324-3p
- mmu-miR-297a-5p
- mmu-miR-181a-5p
- mmu-miR-541-5p
- mmu-miR-455-3p
- mmu-miR-17-5p
- mmu-miR-340-5p
- mmu-miR-9-5p
- mmu-miR-93-5p
- mmu-miR-301b-3p
- mmu-let-7b-5p
- mmu-miR-122-5p
- mmu-miR-15a-5p
- mmu-miR-29b-3p
